CEROID LIPOFUSCINOSIS, NEURONAL, 2
Homo sapiens, DisGeNET, all sources

UMLS: C1876161
Class: Disease or Syndrome

Score 0.3 or more (1):
TPP1

Score below 0.1, mostly text-mined (5):
CLN3, CTSD, NUCLEOLIN, NEFL, CPQ
